Organism: Homo sapiens
Source: Enrichr library Enrichr Users Contributed Lists 2020
Set type: gene lists contributed by users
Resource: https://maayanlab.cloud/Enrichr

Genes (491):
AAR2, ABCE1, ACP2, ACTR2, AGBL3, AGK, AGL, AKAP10, ALKBH1, ALKBH3, ALOX5AP, ANAPC11, ANKRD40, ANP32A, ANP32B, ANP32CP, ANP32E, AQP11, ARF6, ARFGAP2, ARHGDIB, ARID1A, ARID1B, ARID2, ARPC2,
ARPC4, ARSG, ATE1, ATF1, ATF4, ATG4C, ATIC, ATPAF1, AVEN, B4GALNT1, BAZ1B, BCAP29, BLVRA, BORCS7, BRF2, BROX, BRPF3, BTBD19, BTF3, CAND1, CAPG, CASD1, CBR4, CBX8, CC2D2A,
CCDC91, CCNC, CCNT2, CCR1, CCT3, CCT4, CD180, CD68, CDC26, CDCA7L, CDK12, CDK4, CDT1, CEBPA, CEP41, CERS2, CHCHD2, CHCHD2P9, CHD1L, CHD7, CHMP2B, CHMP4B, CHMP4BP1, CHTF8, CLMP,
CLN6, CLNS1A, CMPK1, COMMD2, COPS4, CORO1C, CR1, CR1L, CREM, CSTF1, CSTF2T, CTAGE1, CTAGE15, CTAGE4, CTAGE6, CTAGE8, CTAGE9, CTBP2, CTCF, CTSS, CUL1, CYB5D2, CYTH4, DDX55, DDX6,
DEF6, DERPC, DFFB, DHODH, DHRS4, DHRS4L1, DHRS4L2, DIS3L, DIS3L2, DLD, DMAP1, DPAGT1, DRG2, DTWD1, DTWD2, DUBR, DUT, E2F3, EDEM1, EIF1B, EIF3B, EIF3M, EIF4B, EIF4E, EIF4E2,
EIF4G3, ELF1, ENO1, ENPP6, EPC1, EPC2, EPM2A, ERCC6L2, ERMARD, ETV1, ETV6, EXOC3, EXOSC10, EXOSC2, EZR, FAAP20, FAM53A, FANCL, FBXL4, FBXO22, FEM1A, FEM1B, FGD2, FIGNL1, FKRP,
FNBP1, FOXJ2, FOXK1, FUBP1, FYRD1, GABPB1, GABPB2, GDI2, GOSR1, GPA33, GPATCH8, GSPT1, GSTCD, GTF2A1, GXYLT1, HDGF, HEMK2, HIC1, HIGD1A, HIPK3, HMGA1, HNRNPA2B1, HNRNPA3, HNRNPAB, HNRNPF,
HNRNPH3, HNRNPU, HNRNPUL1, HSD17B12, HSPA4, HSPA8, HSPA9, HSPB7, HUS1, HYI, ICOS, IFT27, IFT56, IL20RB, INCENP, INO80, INO80D, INSIG2, INTS3, INTS6, IPO13, ITPR2, IWS1, JAK1, KANSL1,
KAT6A, KCMF1, KDM5D, KLF7, KLF9, KLHDC2, KXD1, LATS1, LCP1, LDLR, LGALS3, LIN9, LRP1, LRP5, LRP6, LRRC41, LRRC47, LRRC8B, LSG1, LTA, LUC7L2, LUZP1, MAEA, MAK16, MATR3,
MBTPS2, MCL1, MCM3AP, METTL3, METTL9, MIA2, MICU2, MIR140, MIR22HG, MIRLET7I, MKS1, MLLT11, MLLT6, MMADHC, MORC3, MORF4L2, MPZL1, MRPL11, MRPL21, MRPL58, MRPS18A, MRPS18B, MRPS23, MRPS27, MRPS35,
MSL2, MSTO1, MTBP, MTF2, MTG1, MTIF2, MTMR2, MTMR9, MTRF1, MTRR, MYBBP1A, MYOC, NAGPA, NCOA4, NDC80, NDUFC2, NDUFC2-KCTD14, NEURL2, NFKB1, NFU1, NFYA, NIFK, NMI, NNT, NOL4L,
NOP56, NPEPL1, NPRL3, NSD1, NSL1, NSMAF, NUCKS1, NUDT19, NUP50, PAN2, PARP11, PCED1A, PCIF1, PFN1, PGD, PGS1, PHF2, PID1, PIGB, PIGL, PIGQ, PIGV, PKDCC, PLCL2, PLEKHA2,
PLEKHM3, PNISR, PNRC2, POGLUT1, POLR2M, POLR3E, PPIA, PPM1A, PPP1R21, PRAG1, PRDM2, PRDM7, PRDM9, PRPF40A, PSMA6, PSMD14, PSMF1, PSMG3, PTMA, PTPN9, RAB3D, RABEP1, RABGGTB, RACGAP1, RAD50,
RAN, RBBP5, RBM19, RBM39, RBMX, RBPJ, RBX1, RCC2, RGS10, RNF169, RNF6, RNPC3, ROCK2, RPL10A, RPL13A, RPL18A, RPL19, RPL27A, RPL3, RPL32, RPL37, RPL37A, RPL37AP8, RPL5, RPL6,
RPL7A, RPRD2, RPS10, RPS14, RPS19, RPS23, RPS24, RPS26, RPS26P11, RPS28, RPS29, RPS7, RRP15, RUFY1, S100A2, SCAF8, SDF4, SDHAF3, SENP6, SERBP1, SESTD1, SETD1B, SF1, SFSWAP, SIL1,
SIRPA, SLC20A1, SLC25A39, SLC35D1, SLC38A1, SLC39A13, SLC71A1, SLC71A2, SMG5, SMG9, SMIM10L1, SMIM19, SNRNP70, SNRPA, SNRPB, SNRPD1, SNX7, SOD1, SPECC1, SREK1, SREK1IP1, SRP19, SRRM1, SRSF10, SRSF4,
SS18, SSBP1, SSPN, SSRP1, SSU72, ST7, ST7L, STAG1, STRIP1, STX16, SULF2, SYNGR1, TAB1, TAL1, TARDBP, TBC1D2, TBC1D5, TDRD3, TEFM, TFAP4, TGIF1, THAP1, THEM4, THOC7, TIGAR,
TIMM21, TMA16, TMCC2, TMCO1, TMCO4, TMED10, TMEM17, TMEM18, TMEM209, TMEM242, TMEM69, TMEM80, TMEM94, TMPPE, TNPO1, TNRC18, TOMM40L, TOP3B, TPRKB, TRAF1, TRIM7, TRIP4, TRMO, TRMT10A, TRPM7,
TSLIG3B, TYW5, UBE2D3, UBE2L3, UBE2L5, UBIAD1, UBOX5, UBXN8, UCKL1, UFC1, UMPS, UNK, USF2, USP24, VMA12, VPS4B, VPS52, WDFY3, WDR11, WDR41, WNT10A, XRCC4, YARS2, YTHDF2, YWHAE,
ZBTB24, ZBTB44, ZC3HAV1, ZC3HC1, ZCCHC4, ZDHHC14, ZDHHC17, ZDHHC5, ZEB2, ZMIZ1, ZMPSTE24, ZMYM2, ZMYND8, ZRANB2, ZSCAN25, ZZZ3

Gene list: Raw Brd2S all
